SBSPON (Homo sapiens): relations recorded in curated interaction databases

SBSPON interacts with GFER (IntAct/BioGRID) [PMID 28514442, 33961781]; ZNF609 (IntAct/BioGRID) [PMID 28514442, 33961781]; ZNF703 (IntAct/BioGRID) [PMID 28514442, 33961781].